# melibiose degradation

Organism: Mus musculus
Source: MouseCyc, ConsensusPathDB

Genes (1):
- Gla (galactosidase, alpha)
